TG(24:0/20:3n6/20:1(11Z))
Homo sapiens, Harmonizome dataset HMDB Metabolites of Enzymes

Link: http://www.hmdb.ca/metabolites/HMDB47442
Set type: metabolite
Association: protein-metabolite associations by manual literature curation
Measurement: association by literature curation

Genes (34):
- DGAT1 (diacylglycerol O-acyltransferase 1)
- LIPE (lipase E, hormone sensitive type)
- APOB (apolipoprotein B)
- CES1 (carboxylesterase 1)
- CPT1B (carnitine palmitoyltransferase 1B)
- PNPLA3 (patatin like domain 3, 1-acylglycerol-3-phosphate O-acyltransferase)
- CD36 (CD36 molecule (CD36 blood group))
- CETP (cholesteryl ester transfer protein)
- APOA4 (apolipoprotein A4)
- APOA5 (apolipoprotein A5)
- MGLL (monoglyceride lipase)
- LIPF (lipase F, gastric type)
- MTTP (microsomal triglyceride transfer protein)
- CEL (carboxyl ester lipase)
- MOGAT3 (monoacylglycerol O-acyltransferase 3)
- LIPG (lipase G, endothelial type)
- APOC3 (apolipoprotein C3)
- LIPA (lipase A, lysosomal acid type)
- PLB1 (phospholipase B1)
- CPT1A (carnitine palmitoyltransferase 1A)
- APOA1 (apolipoprotein A1)
- LIPC (lipase C, hepatic type)
- CPT2 (carnitine palmitoyltransferase 2)
- MOGAT2 (monoacylglycerol O-acyltransferase 2)
- PNPLA4 (patatin like domain 4, phospholipase and triacylglycerol lipase)
- PNLIPRP2 (pancreatic lipase related protein 2 (gene/pseudogene))
- LPL (lipoprotein lipase)
- PNLIP (pancreatic lipase)
- DGAT2 (diacylglycerol O-acyltransferase 2)
- APOE (apolipoprotein E)
- P4HB (prolyl 4-hydroxylase subunit beta)
- MOGAT1 (monoacylglycerol O-acyltransferase 1)
- SLC27A1 (solute carrier family 27 member 1)
- PNLIPRP1 (pancreatic lipase related protein 1)
